GO term: anti-Mullerian hormone receptor signaling pathway
Species: Bos taurus
Database: Gene Ontology annotations
Description: The series of molecular signals initiated by the binding of anti-Mullerian hormone to its receptor on the surface of a target cell, and ending with the regulation of a downstream cellular process, e.g. transcription. Upon ligand binding, the receptor  forms a complex consisting of two type II and two type I transmembrane serine/threonine kinases. Type II receptors phosphorylate and activate type I receptors which autophosphorylate, then bind and activate SMAD transcriptional regulators.
Identifier: GO:1990262
Synonyms: anti-Mullerian hormone signaling pathway
Parent terms: is a cell surface receptor protein serine/threonine kinase signaling pathway
Aspect: biological process
Evidence codes: IEA electronic annotation; ISS sequence or structural similarity

Genes annotated directly (4):
- SMAD1 (SMAD family member 1): involved in, IEA
- AMH (anti-Mullerian hormone): involved in, IEA; ISS
- SMAD5 (SMAD family member 5): involved in, IEA
- AMHR2 (anti-Mullerian hormone receptor type 2): involved in, IEA
